Reticulon-4 receptor (RTN4R)
Therapeutic Target Database, literature-reported target

Gene: RTN4R
Synonyms: UNQ330/PRO526; RTN4R; Nogo-66 receptor; Nogo receptor; NgR
Function: Receptor for RTN4, OMG and MAG. Mediates axonal growth inhibition and may play a role in regulating axonal regeneration and plasticity in the adult central nervous system. Acts in conjunction with RTN4 and LIGO1 in regulating neuronal precursor cell motility during cortical development.

Drugs by highest clinical status
Investigative: Alpha-D-Mannose (inhibitor)
